Organism: Homo sapiens
Source: Harmonizome dataset HMDB Metabolites of Enzymes
Set type: metabolite
Association: protein-metabolite associations by manual literature curation
Measurement: association by literature curation

Genes (34):
APOA1, APOA4, APOA5, APOB, APOC3, APOE, CD36, CEL, CES1, CETP, CPT1A, CPT1B, CPT2, DGAT1, DGAT2, LIPA, LIPC, LIPE, LIPF, LIPG, LPL, MGLL, MOGAT1, MOGAT2, MOGAT3,
MTTP, P4HB, PLB1, PNLIP, PNLIPRP1, PNLIPRP2, PNPLA3, PNPLA4, SLC27A1

Gene set: TG(16:1(9Z)/20:2n6/18:4(6Z,9Z,12Z,15Z))
Link: http://www.hmdb.ca/metabolites/HMDB48803
